Signature: Immune_Taleb05_25genes
Species: Homo sapiens
Database: GeneSigDB
Description: Table 2. cDNA transcripts significantly overexpressed in obese scWAT Transcripts overexpressed in obese scWAT were selected by use of the SAM statistical test and classified according to the Spearman correlation factor that estimated the correlation between gene expression and BMI (P<0.001).
Tissue: Immune
Study organism: Human
Platform: Custom cDNA Array
Source paper: PMID 15985526, Table21

Genes (18):
- RTP4 (receptor transporter protein 4)
- PTPRC (protein tyrosine phosphatase receptor type C)
- BRIX1 (biogenesis of ribosomes BRX1)
- IGF1R (insulin like growth factor 1 receptor)
- LARS1 (leucyl-tRNA synthetase 1)
- BCL2A1 (BCL2 related protein A1)
- OMA1 (OMA1 zinc metallopeptidase)
- DDX18 (DEAD-box helicase 18)
- GPBP1L1 (GC-rich promoter binding protein 1 like 1)
- E2F3 (E2F transcription factor 3)
- ID2 (inhibitor of DNA binding 2)
- HIF1A (hypoxia inducible factor 1 subunit alpha)
- RRM2B (ribonucleotide reductase regulatory TP53 inducible subunit M2B)
- CTSS (cathepsin S)
- SYNPO2 (synaptopodin 2)
- CEPT1 (choline/ethanolamine phosphotransferase 1)
- RXYLT1 (ribitol xylosyltransferase 1)
- HBB (hemoglobin subunit beta)
